DS2
Homo sapiens, Probes & Drugs

Targets (7):
- GABRA1 (gamma-aminobutyric acid type A receptor subunit alpha1): cellular pActivity 6.07
- GABRA4 (gamma-aminobutyric acid type A receptor subunit alpha4): cellular pActivity 6.01
- GABRA6 (gamma-aminobutyric acid type A receptor subunit alpha6): cellular pActivity 5.64
- GABRB1 (gamma-aminobutyric acid type A receptor subunit beta1): cellular pActivity 6.01
- GABRB2 (gamma-aminobutyric acid type A receptor subunit beta2): cellular pActivity 5.64
- GABRB3 (gamma-aminobutyric acid type A receptor subunit beta3): cellular pActivity 6.01
- GABRD (gamma-aminobutyric acid type A receptor subunit delta): cellular pActivity 6.01
